GO term: genitalia development
Species: Rattus norvegicus
Database: Gene Ontology annotations
Description: The process whose specific outcome is the progression of the genitalia over time, from its formation to the mature structure.
Identifier: GO:0048806
Synonyms: genital development
Parent terms: is a animal organ development; is a reproductive structure development; part of sex differentiation
Child terms with annotated genes: male genitalia development (25); female genitalia development (21); genitalia morphogenesis (18)
Aspect: biological process
Evidence codes: IEA electronic annotation; ISO sequence orthology; ISS sequence or structural similarity

Genes annotated directly (6):
- Pkd1 (polycystin 1, transient receptor potential channel interacting): involved in, IEA; ISO
- LOC100360522 (ribosomal protein P1-like): involved in, IEA
- Hnf1b (HNF1 homeobox B): involved in, ISO; ISS PMID:1677179
- Rplp1 (ribosomal protein lateral stalk subunit P1): involved in, IEA
- Neurog1 (neurogenin 1): involved in, IEA; ISO
- Chd7 (chromodomain helicase DNA binding protein 7): involved in, IEA; ISO

Genes annotated directly: involved in, ISO (4):
- Tifab (TIFA inhibitor)
- Foxf2 (forkhead box F2)
- Wnt5a (Wnt family member 5A)
- Ptpn11 (protein tyrosine phosphatase, non-receptor type 11)

Further genes annotated to more specific terms (44):
Ar, Asb1, Axl, Bak1, Bax, Bmp5, Bmp6, Ctnnb1, Cyp19a1, Dhcr24, Esr1, Esr2, Fgf10, Fgf8, Greb1l, Hoxa13, Hoxd13, Klhl10, Lgr4, Lhx1, Lrp2, Lrp6, Mertk, Nipbl, Npr2,
Pdgfra, Rasa1, Rbp4, Ror2, Shh, Sox2, Srd5a1, Srd5a2, Stra6, Sycp2, Tacr3, Tbx3, Tcf7, Tcf7l2, Tex15, Tp63, Tyro3, Wnt9b, Wt1
